# neuromuscular junction disease

Organism: Rattus norvegicus
Source: Alliance of Genome Resources disease annotations
Evidence codes: IEA electronic annotation

A neuromuscular disease that is characterized by the disfunction of conduction through the neuromuscular junction.

Associated genes (4):
- Idh3a (isocitrate dehydrogenase (NAD(+)) 3 catalytic subunit alpha): implicated via orthology, IEA based on Idh3a (Dme)
- Syt1 (synaptotagmin 1): implicated via orthology, IEA based on Syt1 (Dme)
- Syt2 (synaptotagmin 2): implicated via orthology, IEA based on Syt1 (Dme)
- Syt5 (synaptotagmin 5): implicated via orthology, IEA based on Syt1 (Dme)

Further genes annotated to more specific terms (58):
RT1-B Lrp4 Slc5a7 Il15 RT1-Bb Ache Il4r Chrna4 Colq Esr2 Prepl Col13a1 Vamp1 Cacna1b Cacna1a Chat Chrne Alg14 Ctsl Cxcr3 Cxcl9 Ptpn22 RT1-Db1 Gfpt1 Snap25
RT1-Ba Musk Fas Chrna2 C6 Agrn Arpc5 Chrna5 Rapsn RT1-Db2 Chrnd Chrnb3 Cd40lg Slc18a3 Myog Cntn1 Dpagt1 Chrnb1 Slc25a1 Il2ra Cast Cfb Chrm1 Chrna1 C3
Il2rb Alg2 Dok7 Scn4a Il23r Cxcl10 Adrb2 Myo9a

Identifier: DOID:439
Synonyms: neuromuscular junction diseases; Neuromuscular Junction Disorder; neuromuscular junction disorders; Neuromuscular Junction Toxic Disorders; Neuromuscular Transmission Disorder; neuromuscular transmission disorders
Parent terms: is a neuromuscular disease
Child terms with annotated genes: Lambert-Eaton myasthenic syndrome (3); congenital myasthenic syndrome (33); myasthenia gravis (30)
